invertasome
Escherichia coli K-12, Gene Ontology annotations

A complex formed by a recombinase, a regulatory protein, and the DNA sequences bound by each protein; catalyzes a reversible site-specific recombination reaction that results in the alternate expression of one or more genes in various contexts.

Identifier: GO:0031421
Parent terms: is a intracellular protein-containing complex; is a catalytic complex
Aspect: cellular component
Evidence codes: IDA direct assay; IMP mutant phenotype

Genes annotated directly (2):
- fis (DNA-binding transcriptional dual regulator Fis): part of, IMP PMID:9362499
- rpoH (RNA polymerase sigma factor RpoH): part of, IDA PMID:9362499
